Organism: Homo sapiens
Source: Orphanet rare diseases and associated genes

Associated genes (1):
- GLI3 (GLI family zinc finger 3): disease-causing germline mutation(s) (loss of function), PMID:10441342 PMID:12794692 PMID:20301619

Disease: Greig cephalopolysyndactyly syndrome
A rare developmental defect during embryogenesis with digit duplication, polydactyly, syndactyly, and/or hyperphalangy characterized by multiple congenital anomaly syndrome.
Identifier: ORPHA:380
Parent terms: is a Syndrome with limb duplication, polydactyly, syndactyly, and/or hyperphalangy; is a Multiple congenital anomalies/dysmorphic syndrome without intellectual disability; is a Genetic multiple congenital anomalies/dysmorphic syndrome without intellectual disability; is a Ciliopathy
